Organism: Danio rerio
Source: Gene Ontology annotations
Aspect: biological process
Evidence codes: ISS sequence or structural similarity

Genes annotated directly (2):
- ambra1a (autophagy and beclin 1 regulator 1a): involved in, ISS
- ambra1b (autophagy and beclin 1 regulator 1b): involved in, ISS

GO term: positive regulation of mitophagy
Any process that activates or increases the frequency, rate or extent of mitophagy.
Identifier: GO:1901526
Synonyms: positive regulation of macromitophagy; up regulation of macromitophagy; up-regulation of macromitophagy; upregulation of macromitophagy
Parent terms: is a positive regulation of macroautophagy; is a regulation of mitophagy; is a positive regulation of autophagy of mitochondrion
Regulates: positively regulates mitophagy
